Compound: GLUCAGON (RDNA)
Organism: Homo sapiens
Source: DGIdb

Targets (10):
- ACLY (ATP citrate lyase): NCI
- GCGR (glucagon receptor): agonist; ChEMBL, DTC, GuideToPharmacology, TEND, TTD, TdgClinicalTrial
- GLP1R (glucagon like peptide 1 receptor): agonist; GuideToPharmacology
- BDNF (brain derived neurotrophic factor): NCI
- LIPA (lipase A, lysosomal acid type): NCI
- CORT (cortistatin): NCI
- PIK3CG (phosphatidylinositol-4,5-bisphosphate 3-kinase catalytic subunit gamma): NCI
- LDLR (low density lipoprotein receptor): NCI
- APOA1 (apolipoprotein A1): NCI
- GPT (glutamic--pyruvic transaminase): NCI
